Organism: Homo sapiens
Source: Enrichr library PheWeb 2019
Set type: genes mapped to variants associated with a trait
Resource: http://pheweb.sph.umich.edu/

Genes (20):
- LIN52 (lin-52 DREAM MuvB core complex component)
- CNTNAP5 (contactin associated protein family member 5)
- HSPA4 (heat shock protein family A (Hsp70) member 4)
- DAOA (D-amino acid oxidase activator)
- C18orf63 (chromosome 18 open reading frame 63)
- TRHDE (thyrotropin releasing hormone degrading enzyme)
- PTGR2 (prostaglandin reductase 2)
- DYTN (dystrotelin)
- STMN2 (stathmin 2)
- PHACTR3 (phosphatase and actin regulator 3)
- MLLT3 (MLLT3 super elongation complex subunit)
- PLEKHH2 (pleckstrin homology, MyTH4 and FERM domain containing H2)
- TMC5 (transmembrane channel like 5)
- LINC01600 (long independently transcribed non-coding RNA 1600)
- MYEOV (myeloma overexpressed)
- RBM19 (RNA binding motif protein 19)
- DYNC2LI1 (dynein cytoplasmic 2 light intermediate chain 1)
- TNFRSF8 (TNF receptor superfamily member 8)
- ACTR3C (actin related protein 3C)
- KLHL32 (kelch like family member 32)

Gene list: Arthropathy associated with other disorders classified elsewhere
